Organism: Saccharomyces cerevisiae S288C
Source: Gene Ontology annotations
Aspect: biological process
Evidence codes: IDA direct assay; IMP mutant phenotype

Genes annotated directly (6):
- GIR2 (Gir2p): involved in, IDA PMID:19448108
- MRA1 (Mra1p): acts upstream of or within, IDA (occurs in mitochondrial inner membrane; has input SGD:S000218109) PMID:38508182; IDA (occurs in mitochondrial inner membrane; has input SGD:S000218111) PMID:38508182
- MVB12 (ubiquitin-binding ESCRT-I subunit protein MVB12): involved in, IMP PMID:17145965
- PRK1 (serine/threonine protein kinase PRK1): involved in, IMP (has input actin cytoskeleton-regulatory complex) PMID:11739778
- SLD2 (Sld2p): involved in, IMP PMID:24307213
- YIH1 (Yih1p): involved in, IDA PMID:15126500

Further genes annotated to more specific terms (22):
HED1, BUR6, SEC6, NCB2, TDA2, AIP1, ABP1, SRX1, BNI1, AIP5, CNN1, TWF1, BNR1, CAP2, KIP3, GLC7, MIC26, CAP1, AIM21, AIM3, BIK1, BUD14

GO term: negative regulation of protein-containing complex assembly
Any process that stops, prevents, or reduces the frequency, rate or extent of protein complex assembly.
Identifier: GO:0031333
Synonyms: down regulation of protein complex assembly; down-regulation of protein complex assembly; downregulation of protein complex assembly
Parent terms: is a regulation of protein-containing complex assembly; is a negative regulation of cellular component organization
Regulates: negatively regulates protein-containing complex assembly
Child terms with annotated genes: negative regulation of RNA polymerase II transcription preinitiation complex assembly (2); negative regulation of protein polymerization (16); negative regulation of protein oligomerization (1); negative regulation of SNARE complex assembly (1); negative regulation of DNA recombinase mediator complex assembly (1); negative regulation of kinetochore assembly (1)
